GO term: sucrose alpha-glucosidase activity
Species: Macaca mulatta
Database: Gene Ontology annotations
Description: Catalysis of the reaction: sucrose + H2O = alpha-D-glucose + beta-D-fructose.
Identifier: GO:0004575
Synonyms: sucrose alpha-D-glucohydrolase activity
Parent terms: is a beta-fructofuranosidase activity; is a alpha-glucosidase activity
Aspect: molecular function
Evidence codes: IEA electronic annotation

Genes annotated directly (1):
- SI (sucrase-isomaltase): enables, IEA
